Organism: Homo sapiens
Source: Enrichr library DisGeNET
Set type: genes associated with a disease
Resource: https://www.disgenet.org

Genes (9):
ORC1, CDC6, GMNN, ORC6, ORC4, TCTN3, TWIST2, CDT1, CDC45

Gene list: Microtia, third degree
